# response to formic acid

Organism: Escherichia coli K-12
Source: Gene Ontology annotations
Aspect: biological process
Evidence codes: IEP expression pattern

Any process that results in a change in state or activity of a cell or an organism (in terms of movement, secretion, enzyme production, gene expression, etc.) as a result of a formic acid stimulus.

Genes annotated directly (1):
- barA (sensor histidine kinase BarA): acts upstream of or within, IEP PMID:20118252

Identifier: GO:1901425
Parent terms: is a response to oxygen-containing compound
